NUTM2E
Homo sapiens, miEAA, miRTarBase mature

microRNAs (5):
- hsa-miR-4511
- hsa-miR-8081
- hsa-miR-937-5p
- hsa-miR-627-5p
- hsa-miR-5197-3p
